Organism: Drosophila melanogaster
Source: Alliance of Genome Resources disease annotations
Evidence codes: IEA electronic annotation

Associated genes (13):
- Pvr (PDGF- and VEGF-receptor related): implicated via orthology, IEA based on PDGFRB (Hsa)
- ste24a (prenyl protease type I): implicated via orthology, IEA based on STE24 (Sce), Zmpste24 (Mmu)
- Lam (Lamin): implicated via orthology, IEA based on LMNA (Hsa), Lmna (Mmu), lmn-1 (Cel)
- CG5662 (uncharacterized protein): implicated via orthology, IEA based on MTX2 (Hsa)
- PolG1 (DNA polymerase gamma subunit 1): implicated via orthology, IEA based on MIP1 (Sce)
- ste24b (ste24b prenyl protease type I): implicated via orthology, IEA based on STE24 (Sce), Zmpste24 (Mmu)
- CG8004 (uncharacterized protein): implicated via orthology, IEA based on MTX2 (Hsa)
- Pif1 (Pif1 DNA helicase): implicated via orthology, IEA based on PIF1 (Sce)
- ste24c (ste24c prenyl protease type I): implicated via orthology, IEA based on STE24 (Sce), Zmpste24 (Mmu)
- CG7573 (uncharacterized protein): implicated via orthology, IEA based on STE24 (Sce), Zmpste24 (Mmu)
- LamC (Lamin C): implicated, CEA (LamC<unspecified>|P{UAS-LamC.E174K}unspecified) PMID:27451905 | implicated via orthology, IEA based on LMNA (Hsa), Lmna (Mmu), lmn-1 (Cel)
- Sirt6 (Sirtuin 6): implicated via orthology, IEA based on Sirt6 (Mmu)
- PolD1 (DNA polymerase delta subunit 1): implicated via orthology, IEA based on POLD1 (Hsa)

Further genes annotated to more specific terms (4):
- Polr3A (RNA polymerase III subunit A)
- SCaMC (Short Calcium-binding Mitochondrial Carrier)
- baf (barrier to autointegration factor)
- mh (maternal haploid)

Disease: progeria
A progeroid syndrome characterized by extreme short stature, low body weight, early loss of hair, lipodystrophy, scleroderma, decreased joint mobility, osteolysis, and facial features that resemble aged persons that has material basis in mutation in the LMNA gene on chromosome 1q22.
Identifier: DOID:3911
Synonyms: HGPS; Hutchinson-Gilford disease; Hutchinson-Gilford progeria syndrome; Hutchinson-Gilford Progeria Syndromes; Hutchinson-Gilford syndrome
Parent terms: is a autosomal dominant disease; is a progeroid syndrome; is a inherited metabolic disorder; is a Premature Aging; is a Laminopathies
Child terms with annotated genes: Fontaine progeroid syndrome (1); Wiedemann-Rautenstrauch syndrome (1); Ruijs-Aalfs syndrome (1); Progeria Syndrome, Childhood-Onset (1)
